# fluoxymesterone

Organism: Homo sapiens
Source: DSigDB
Evidence: approved drug, ChEMBL activity

Targets (2):
- AR (androgen receptor): Potency 35.5 nM
- NR3C1 (nuclear receptor subfamily 3 group C member 1): Potency 10000.0 nM
